Organism: Danio rerio
Source: Alliance of Genome Resources disease annotations
Evidence codes: IEA electronic annotation

Associated genes (5):
- iqsec1a (IQ motif and Sec7 domain ArfGEF 1a): implicated via orthology, IEA based on IQSEC1 (Hsa), Iqsec (Dme)
- iqsec1b (IQ motif and Sec7 domain ArfGEF 1b): implicated via orthology, IEA based on IQSEC1 (Hsa)
- iqsec2b (IQ motif and Sec7 domain ArfGEF 2b): implicated via orthology, IEA based on Iqsec (Dme)
- iqsec3a (IQ motif and Sec7 domain ArfGEF 3a): implicated via orthology, IEA based on Iqsec (Dme)
- iqsec3b (IQ motif and Sec7 domain ArfGEF 3b): implicated via orthology, IEA based on Iqsec (Dme)

Disease: intellectual developmental disorder with short stature and behavioral abnormalities
A syndrome characterized by intellectual disability, global developmental delay, short stature, aphasia, and hypotonia that has material basis in homozygous or compound heterozygous mutation in the IQSEC1 gene on chromosome 3p25.2-p25.1.
Identifier: DOID:0111674
Synonyms: IDDSSBA
Parent terms: is a autosomal recessive disease; is a intellectual disability; is a syndrome; is a Dwarfism
